GO term: sensory perception of sour taste
Species: Mus musculus
Database: Gene Ontology annotations
Description: The series of events required to receive a sour taste stimulus, convert it to a molecular signal, and recognize and characterize the signal. This is a neurological process.
Identifier: GO:0050915
Synonyms: sour taste perception
Parent terms: is a sensory perception of taste
Child terms with annotated genes: detection of chemical stimulus involved in sensory perception of sour taste (2)
Aspect: biological process
Evidence codes: IEA electronic annotation; ISO sequence orthology; NAS non-traceable author statement

Genes annotated directly (3):
- Scnn1a (sodium channel, nonvoltage-gated 1 alpha): involved in, NAS PMID:22983350
- Scnn1b (sodium channel, nonvoltage-gated 1 beta): involved in, NAS PMID:22983350
- Scnn1g (sodium channel, nonvoltage-gated 1 gamma): involved in, NAS PMID:22983350

Genes annotated directly: involved in, IEA; ISO (5):
Asic1, Asic2, Asic3, Pkd1l3, Pkd2l1

Complexes and other annotated entities (1):
- Amiloride-sensitive sodium channel complex, alpha-beta-gamma: involved in, NAS PMID:22983350
